PMC2737000__F4
Homo sapiens, Harmonizome dataset PFOCR Pathway Figure Associations 2023

TNF-induced NFKB and apoptosis pathways (Pathway Figure Optical Character Recognition, )

Study: PMC2737000
Link: https://pfocr.wikipathways.org/figures/PMC2737000__F4.html
Set type: pathway

Genes (17):
- BCL2L2 (BCL2 like 2)
- BID (BH3 interacting domain death agonist)
- BIRC2 (baculoviral IAP repeat containing 2)
- BNIP3L (BCL2 interacting protein 3 like)
- CDKN2A (cyclin dependent kinase inhibitor 2A)
- CSNK2A2 (casein kinase 2 alpha 2)
- FADD (Fas associated via death domain)
- FAS (Fas cell surface death receptor)
- GSK3B (glycogen synthase kinase 3 beta)
- IKBKB (inhibitor of nuclear factor kappa B kinase subunit beta)
- MCL1 (MCL1 apoptosis regulator, BCL2 family member)
- PRKCA (protein kinase C alpha)
- RELA (RELA proto-oncogene, NF-kB subunit)
- TNF (tumor necrosis factor)
- TNFRSF10B (TNF receptor superfamily member 10b)
- TRADD (TNFRSF1A associated via death domain)
- TRAF2 (TNF receptor associated factor 2)
